Structure: caudal vertebra
Species: Danio rerio
Database: Alliance of Genome Resources curated wild-type expression
Description: Vertebra bearing a hemal arch and spine. The most posterior caudal vertebrae support the caudal fin and are referred to as preural vertebrae.
Identifier: ZFA:0000326
Synonyms: caudal vertebrae
Parent terms: is a vertebra
Child terms with annotated genes: hemal arch (4); preural vertebra (3)
Aspect: zebrafish anatomy

Genes expressed here (1):
- mgp (matrix Gla protein): (Larval:Days 14-20, RNA in situ) PMID:16458082

Further genes annotated to more specific terms (5):
nog3, col2a1a, sox9a, nkx3-2, mir214a
